Organism: Homo sapiens
Source: miEAA, miRPathDB GO Molecular function mature

microRNAs (5):
- hsa-miR-1255a
- hsa-miR-1255b-5p
- hsa-miR-17-5p
- hsa-miR-708-5p
- hsa-miR-877-5p

microRNA set: ubiquitin binding
